Module: enriched in DNA interacting proteins (M182)
Species: Homo sapiens
Database: Blood transcription modules (Li and others, 2014)

Genes (16):
- ACAT1 (acetyl-CoA acetyltransferase 1)
- BLM (BLM RecQ like helicase)
- DNAJC9 (DnaJ heat shock protein family (Hsp40) member C9)
- DONSON (DNA replication fork stabilization factor DONSON)
- EFCAB14 (EF-hand calcium binding domain 14)
- LRR1 (leucine rich repeat protein 1)
- POLD3 (DNA polymerase delta 3, accessory subunit)
- RRM1 (ribonucleotide reductase catalytic subunit M1)
- SPDL1 (spindle apparatus coiled-coil protein 1)
- STIL (STIL centriolar assembly protein)
- STMN1 (stathmin 1)
- SUV39H1 (SUV39H1 histone lysine methyltransferase)
- TAF5 (TATA-box binding protein associated factor 5)
- TFDP1 (transcription factor Dp-1)
- TMEM237 (transmembrane protein 237)
- YWHAH (tyrosine 3-monooxygenase/tryptophan 5-monooxygenase activation protein eta)
